# positive regulation of interleukin-18-mediated signaling pathway

Organism: Homo sapiens
Source: Gene Ontology annotations
Aspect: biological process
Evidence codes: IDA direct assay; IEA electronic annotation; IMP mutant phenotype

Any process that activates or increases the frequency, rate or extent of interleukin-18-mediated signaling pathway.

Genes annotated directly (3):
- NLRP6 (NLR family pyrin domain containing 6): involved in, IDA PMID:33377178; IDA PMID:34161762; IEA
- TICAM2 (TIR domain containing adaptor molecule 2): involved in, IMP PMID:22685567; IEA
- CASP4 (caspase 4): involved in, IDA PMID:33377178

Identifier: GO:2000494
Synonyms: positive regulation of interleukin-18-mediated signalling pathway
Parent terms: is a positive regulation of cytokine-mediated signaling pathway; is a regulation of interleukin-18-mediated signaling pathway
Regulates: positively regulates interleukin-18-mediated signaling pathway
